microRNA set: negative regulation of mitochondrial translation (GO:0070130)
Species: Homo sapiens
Database: miEAA, GO Annotations indirect mature

microRNAs (3):
hsa-miR-124-3p, hsa-miR-16-5p, hsa-miR-24-3p
